Organism: Homo sapiens
Source: DSigDB
Evidence: kinase inhibitor profiling, MRC panel

Targets (2):
- JAK2 (Janus kinase 2): 12.0% of control activity at 1.00uM; 8.0% of control activity at 10.00uM
- MAP2K1 (mitogen-activated protein kinase kinase 1): 13.0% of control activity at 1.00uM; 1.0% of control activity at 10.00uM

Compound: PD 0325901
